Phenotype: embryonic peripheral glial cell 6
Species: Drosophila melanogaster
Database: FlyBase phenotype annotations (phenotypic class, or the anatomical structure affected)
Description: Embryonic peripheral glial cell associated with the intersegmental nerve (ISN) and located laterally to ePG5. It develops from neuroblast 2-5 (von Hilchen et al., 2008) and gives rise to a perineurial glial cell (von Hilchen et al., 2013).
Identifier: FBbt:00110109
Synonyms: ePG6
Parent terms: is a ectodermal derivative; is a embryonic peripheral glial cell

Genes whose perturbation gives this phenotype (2):
- unc-5 (unc-5): unc-5<8> (embryonic stage) PMID:20223758
- cas (castor): cas<j1C2> PMID:18077143
